female infertility due to zona pellucida defect
Homo sapiens, GenCC gene-disease validity submissions

Identifier: MONDO:0014342

Genes (3):
- ZP1 (zona pellucida glycoprotein 1): moderate (autosomal recessive, Ambry Genetics); strong (autosomal recessive, Labcorp Genetics (formerly Invitae)) PMID:10433913 PMID:24670168; supportive (autosomal dominant, Orphanet) PMID:24670168; strong (autosomal dominant, PanelApp Australia) PMID:24670168 PMID:30810869; 1 more
- ZP2 (zona pellucida glycoprotein 2): supportive (autosomal dominant, Orphanet) PMID:28646452
- ZP3 (zona pellucida glycoprotein 3): supportive (autosomal dominant, Orphanet) PMID:28886340
